inositol-1,4,5-trisphosphate 3-kinase activity
Xenopus tropicalis, Gene Ontology annotations

Catalysis of the reaction: 1D-myo-inositol 1,4,5-trisphosphate + ATP = 1D-myo-inositol 1,3,4,5-tetrakisphosphate + ADP + H+.

Identifier: GO:0008440
Parent terms: is a inositol trisphosphate kinase activity
Aspect: molecular function
Evidence codes: IBA biological aspect of ancestor; IEA electronic annotation

Genes annotated directly (1):
- ipmk (inositol polyphosphate multikinase): enables, IBA

Genes annotated directly: enables, IEA (4):
itpka, itpkc, itpkb, LOC100491113
